Gene list: GOBP_REGULATION_OF_FATTY_ACID_BIOSYNTHETIC_PROCESS
Species: Homo sapiens
Database: MSigDB 2026.2.Hs, GO biological process
Description: regulation of fatty acid biosynthetic process
Exact source: GO:0042304

Members (58):
- ABCD1 (ATP binding cassette subfamily D member 1)
- ABCD2 (ATP binding cassette subfamily D member 2)
- ACADL (acyl-CoA dehydrogenase long chain)
- ACADVL (acyl-CoA dehydrogenase very long chain)
- ANGPTL4 (angiopoietin like 4)
- APOA4 (apolipoprotein A4)
- APOA5 (apolipoprotein A5)
- APOC1 (apolipoprotein C1)
- APOC2 (apolipoprotein C2)
- APOC3 (apolipoprotein C3)
- AVP (arginine vasopressin)
- AVPR1A (arginine vasopressin receptor 1A)
- BRCA1 (BRCA1 DNA repair associated)
- CD74 (CD74 molecule)
- CEACAM1 (CEA cell adhesion molecule 1)
- COP1 (COP1 E3 ubiquitin ligase)
- CYP7A1 (cytochrome P450 family 7 subfamily A member 1)
- DCAF5 (DDB1 and CUL4 associated factor 5)
- EDN1 (endothelin 1)
- EDN2 (endothelin 2)
- EIF6 (eukaryotic translation initiation factor 6)
- ELOVL5 (ELOVL fatty acid elongase 5)
- ERLIN1 (ER lipid raft associated 1)
- ERLIN2 (ER lipid raft associated 2)
- FABP5 (fatty acid binding protein 5)
- GIP (gastric inhibitory polypeptide)
- GPIHBP1 (glycosylphosphatidylinositol anchored high density lipoprotein binding protein 1)
- IL1B (interleukin 1 beta)
- KAT2B (lysine acetyltransferase 2B)
- KIF12 (kinesin family member 12)
- KLHL25 (kelch like family member 25)
- LPGAT1 (lysophosphatidylglycerol acyltransferase 1)
- MID1IP1 (MID1 interacting protein 1)
- MIR132 (microRNA 132)
- MIR182 (microRNA 182)
- MIR185 (microRNA 185)
- MIR204 (microRNA 204)
- MIR30C1 (microRNA 30c-1)
- MIR33A (microRNA 33a)
- MIR342 (microRNA 342)
- MIR548P (microRNA 548p)
- MIR766 (microRNA 766)
- MIR96 (microRNA 96)
- MLXIPL (MLX interacting protein like)
- NME1 (NME/NM23 nucleoside diphosphate kinase 1)
- NR1H2 (nuclear receptor subfamily 1 group H member 2)
- NR1H3 (nuclear receptor subfamily 1 group H member 3)
- PDK4 (pyruvate dehydrogenase kinase 4)
- PIBF1 (progesterone immunomodulatory binding factor 1)
- PLA2G3 (phospholipase A2 group III)
- PLAA (phospholipase A2 activating protein)
- PTGS2 (prostaglandin-endoperoxide synthase 2)
- SIRT1 (sirtuin 1)
- SIRT2 (sirtuin 2)
- SLC45A3 (solute carrier family 45 member 3)
- TRIB3 (tribbles pseudokinase 3)
- UBR4 (ubiquitin protein ligase E3 component n-recognin 4)
- WDTC1 (WD and tetratricopeptide repeats 1)
